Gene list: nuclear periphery (GO:0034399)
Species: Saccharomyces cerevisiae
Database: YeastEnrichr library GO Cellular Component 2018
Set type: genes annotated to a Gene Ontology cellular component

Genes (62):
RPD3, TUB1, HEH2, KAP95, NSP1, POM152, HOS2, MDH2, PSE1, HMG1, CSA1, EMG1, RBD2, ASI1, EBP2, POM34, LOS1, MOB1, MKT1, QCR6, PPH22, DYN2, CDC4, HSP104, RRS1,
NSG1, YLR126C, OPI1, APC4, CMR1, PRM3, CDC21, ARP6, KAP104, ESC1, GAS1, MPS3, HMG2, SRP68, BTN2, LST8, NUR1, MTR10, CDC40, KAP123, SRC1, PAL2, PPH3, GTT3, NVJ1,
DUS3, NMD5, APJ1, MRC1, LAC1, CDC27, GLN1, PIR1, FIG4, ASI3, DUG2, CDC20
